# Muscular dystrophy

Organism: Homo sapiens
Source: Enrichr library Jensen DISEASES
Set type: genes associated with a disease
Resource: http://diseases.jensenlab.org/

Genes (36):
FKTN, POMGNT1, TRIM32, SGCB, SGCA, EMD, POMT1, SSPN, MYOF, MGAT4C, PABPN1, FKRP, TCAP, SGCD, GMPPB, COL6A1, B4GALNT2, LAMA2, COL6A2, TOR1AIP1, PLEC, COL6A3, CRPPA, B3GNT1, DTNA,
DUX4, RXYLT1, CNBP, SGCG, LARGE1, CCT3, DMPK, POMT2, PDLIM3, LARGE2, CHKB
